Organism: Homo sapiens
Source: miEAA, miRPathDB GO Biological process mature

microRNAs (1):
hsa-miR-5589-3p

microRNA set: optic placode formation involved in camera-type eye formation
